Disease: Carey-Fineman-Ziter syndrome 1
Species: Homo sapiens
Database: GenCC gene-disease validity submissions
Identifier: MONDO:0800437

Genes (1):
- MYMK (myomaker, myoblast fusion factor): strong (autosomal recessive, Labcorp Genetics (formerly Invitae)) PMID:28681861 PMID:29560417; strong (autosomal recessive, PanelApp Australia) PMID:28681861
